Disease: developmental and epileptic encephalopathy, 2
Species: Homo sapiens
Database: GenCC gene-disease validity submissions
Identifier: MONDO:0010396

Genes (1):
- CDKL5 (cyclin dependent kinase like 5): definitive (x-linked, Ambry Genetics); strong (x-linked, Labcorp Genetics (formerly Invitae)) PMID:19428276 PMID:21775177; supportive (x-linked, Orphanet) PMID:22872100; definitive (x-linked, G2P) PMID:15492925 PMID:15499549
